microRNA set: ZC3H11B
Species: Homo sapiens
Database: miEAA, miRTarBase mature

microRNAs (1):
- hsa-miR-335-5p
